resistance to chemicals: decreased (copper(2+) sulfate)
Candida albicans SC5314, Candida Genome Database phenotype annotations

Parent terms: is a resistance to chemicals: decreased

Genes whose perturbation gives this phenotype (1):
- SUR7 (Sur7p): null, homozygous diploid, classical genetics PMID:22202230
